Organism: Homo sapiens
Source: miEAA, miRTarBase mature

microRNAs (1):
- hsa-miR-192-5p

microRNA set: FAM111B
